GO term: DAPK1-calmodulin complex
Species: Sus scrofa
Database: Gene Ontology annotations
Description: A serine/threonine protein kinase complex involved in cell survival, apoptosis and autophagic cell death pathways. DAPK1 is activated by the dephosphorylation of a n-terminal serine and calcium-calmodulin binding.
Identifier: GO:1990722
Synonyms: death-associated protein kinase 1 - calmodulin complex
Parent terms: is a serine/threonine protein kinase complex
Aspect: cellular component
Evidence codes: IEA electronic annotation

Genes annotated directly (1):
- DAPK1 (death associated protein kinase 1): part of, IEA
